St Anthony's fire
Homo sapiens, Enrichr library Rare Diseases AutoRIF Gene Lists

Set type: genes associated with a disease
Resource: https://amp.pharm.mssm.edu/geneshot/

Genes (28):
- ADAR (adenosine deaminase RNA specific)
- AGA (aspartylglucosaminidase)
- APC (APC regulator of Wnt signaling pathway)
- ARC (activity regulated cytoskeleton associated protein)
- BAD (BCL2 associated agonist of cell death)
- BCR (BCR activator of RhoGEF and GTPase)
- CETP (cholesteryl ester transfer protein)
- CYP3A4 (cytochrome P450 family 3 subfamily A member 4)
- CYP3A5 (cytochrome P450 family 3 subfamily A member 5)
- EGFR (epidermal growth factor receptor)
- GALE (UDP-galactose-4-epimerase)
- ITCH (itchy E3 ubiquitin protein ligase)
- KEL (Kell metallo-endopeptidase (Kell blood group))
- KL (klotho)
- KY (kyphoscoliosis peptidase)
- MAL (mal, T cell differentiation protein (MAL blood group))
- MSN (moesin)
- OAT (ornithine aminotransferase)
- PCNA (proliferating cell nuclear antigen)
- PIP (prolactin induced protein)
- PRKN (parkin RBR E3 ubiquitin protein ligase)
- PRL (prolactin)
- PRLR (prolactin receptor)
- SRI (sorcin)
- TLE5 (TLE family member 5, transcriptional modulator)
- TNF (tumor necrosis factor)
- TP53 (tumor protein p53)
- TTPA (alpha tocopherol transfer protein)
